# positive regulation of anion channel activity (GO:1901529)

Organism: Mus musculus
Source: miEAA, GO Annotations indirect mature

microRNAs (4):
mmu-miR-181a-5p, mmu-miR-24-3p, mmu-miR-9-5p, mmu-miR-30a-5p
